GO term: enzyme binding
Species: Dictyostelium discoideum
Database: Gene Ontology annotations
Description: Binding to an enzyme, a protein with catalytic activity.
Identifier: GO:0019899
Parent terms: is a protein binding
Child terms with annotated genes: protease binding (1); adenylate cyclase binding (1); kinase binding (63); phosphatase binding (7); histone deacetylase binding (5); ubiquitin-like protein ligase binding (16); ubiquitin-like protein conjugating enzyme binding (20); GTPase binding (76); ATPase binding (1); RNA polymerase binding (16); DNA polymerase binding (1)
Aspect: molecular function
Evidence codes: IEA electronic annotation

Genes annotated directly: enables, IEA (9):
- DDB_G0287379 (RabGAP/TBC domain-containing protein)
- DDB_G0278181 (RabGAP/TBC domain-containing protein)
- phgA (RabGAP/TBC domain-containing protein)
- DDB_G0282963 (ARK family protein kinase)
- DDB_G0282303 (RabGAP/TBC domain-containing protein)
- phg2 (ARK family protein kinase)
- DDB_G0282575 (RabGAP/TBC domain-containing protein)
- DDB_G0280955 (RabGAP/TBC domain-containing protein)
- ragC (Ras-related GTP-binding protein)

Further genes annotated to more specific terms (203):
DDB_G0289043, DDB_G0302588, DDB_G0271956, DDB_G0277481, DDB_G0286805, DDB_G0285531, pdeE, prkag, DDB_G0268044, DDB_G0291612, racE, DDB_G0288977, DDB_G0274935, DDB_G0277075, abpE-1, DDB_G0275145, rac1C, gefL, gpaD, ipo4, racF1, ranbp1, DDB_G0277391, pikB, DDB_G0272038,
racL, culB, rac1B, ipo13B, DDB_G0273381, DDB_G0291011, prkab, acbA, forD, cap, DDB_G0288683, rabggta, DDB_G0282851, DDB_G0277667, culE, racF2, psaA, DDB_G0286485, DDB_G0286289, nutf2, DDB_G0273643, racH, DDB_G0285563, paf1, wasA,
xpot, pikC, DDB_G0285073, racI, dpiA, xpo1, gtf2b, DDB_G0285763, fam45, DDB_G0280165, maf1, rac1A, DDB_G0291838, forH, spt4, DDB_G0275505, racQ, DDB_G0292428, racO, DDB_G0272214, p2xA, culA, forA, pcf11, cnrF,
ipo13A, DDB_G0285767, rdiA, DDB_G0268216, gnrA, DDB_G0284325, DDB_G0272975, racN, docD, racB, DDB_G0285871, DDB_G0277577, DDB_G0283745, gxcDD, DDB_G0271334, DDB_G0292642, docC, DDB_G0275171, psrA, med11, DDB_G0269860, gtf2f1, vatM, rasD, racP,
DDB_G0284289, DDB_G0271728, cdc73, DDB_G0295785, DDB_G0285529, tnpo, docA, gtf2e2, pkaR, DDB_G0271844, DDB_G0283939, trap1, yipf1, gefV, lis1, rapA, dwwA, gapA, racM, forB, rbrA, erkB, darA, elmoE, DDB_G0285987,
mybS, DDB_G0289007, DDB_G0291794, pirA, pkbA, pdeD, cnbA, forE, pakB, DDB_G0275113, DDB_G0283425, DDB_G0282385, cbpJ, racC, culD, DDB_G0292742, leo1, rgaA, DDB_G0288287, racJ, DDB_G0287875, ctr9, DDB_G0269994, mip1-1, ppme1,
DDB_G0289495, DDB_G0286523, rdeA, DDB_G0291115, racG, DDB_G0270130, docB, DDB_G0270118, abpE-2, racA, DDB_G0287417, culC, DDB_G0289099, DDB_G0271086, cnrP, DDB_G0267886, DDB_G0289571, DDB_G0286347, DDB_G0283855, cnbB, DDB_G0279247, dstC, racD, rabggtb, xpo5,
med26, DDB_G0278981, DDB_G0280425, fam49, gpbB, abpC, gemA, rmp, DDB_G0269460, DDB_G0281043, DDB_G0284059, mip1-2, DDB_G0279937, pikA, DDB_G0280143, DDB_G0271088, DDB_G0282161, pikF, DDB_G0279693, pakC, rasG, elof1, forF, calA, DDB_G0279425,
exoc6, cnrK, DDB_G0276793
